chr16q24
Homo sapiens, MSigDB 2026.2.Hs, positional gene sets

Ensembl 116 genes in cytogenetic band chr16q24

Exact source: Ensembl 116 human gene annotation on the GRCh38.p14 reference chromosomes only.

Members (149):
- ACSF3 (acyl-CoA synthetase family member 3)
- ADAD2 (adenosine deaminase domain containing 2)
- ADAD2-AS1 (ADAD2 antisense RNA 1)
- AFG3L1P (AFG3 like matrix AAA peptidase subunit 1, pseudogene)
- ANKRD11 (ankyrin repeat domain 11)
- ANKRD11-AS1 (ANKRD11 antisense RNA 1)
- ANKRD11-AS2 (ANKRD11 antisense RNA 2)
- ANKRD11-AS3 (ANKRD11 antisense RNA 3)
- ANKRD11-DT (ANKRD11 divergent transcript)
- APRT (adenine phosphoribosyltransferase)
- ATP2C2 (ATPase secretory pathway Ca2+ transporting 2)
- ATP2C2-AS1 (ATP2C2 antisense RNA 1)
- BANP (BTG3 associated nuclear protein)
- C16orf95 (chromosome 16 open reading frame 95)
- C16orf95-DT (C16orf95 divergent transcript)
- CA5A (carbonic anhydrase 5A)
- CBFA2T3 (CBFA2/RUNX1 partner transcriptional co-repressor 3)
- CDH15 (cadherin 15)
- CDK10 (cyclin dependent kinase 10)
- CDT1 (chromatin licensing and DNA replication factor 1)
- CENPBD1P (CENPB DNA-binding domain containing 1, pseudogene)
- CHMP1A (charged multivesicular body protein 1A)
- CIBAR2 (CBY1 interacting BAR domain containing 2)
- CICP25 (capicua transcriptional repressor pseudogene 25)
- CLIC1P3 (CLIC1 pseudogene 3)
- CLMB (calcimembrin)
- CMPK1P2 (CMPK1 pseudogene 2)
- COTL1 (coactosin like F-actin binding protein 1)
- COX4I1 (cytochrome c oxidase subunit 4I1)
- COX6CP16 (cytochrome c oxidase subunit 6C pseudogene 16)
- CPNE7 (copine 7)
- CRISPLD2 (cysteine rich secretory protein LCCL domain containing 2)
- CTU2 (cytosolic thiouridylase subunit 2)
- CYBA (cytochrome b-245 alpha chain)
- DBNDD1 (dysbindin domain containing 1)
- DEF8 (differentially expressed in FDCP 8 homolog)
- DNAAF1 (dynein axonemal assembly factor 1)
- DPEP1 (dipeptidase 1)
- DRC4 (dynein regulatory complex subunit 4)
- EMC8 (ER membrane protein complex subunit 8)
- ENSG00000226180
- ENSG00000259881
- ENSG00000261095
- ENSG00000261327
- ENSG00000261697
- ENSG00000269935
- ENSG00000270159
- ENSG00000288715
- ENSG00000295471
- ENSG00000297285
- ENSG00000299948
- ENSG00000300469
- ENSG00000300780
- ENSG00000302808
- ENSG00000305162
- FAM157C (family with sequence similarity 157 member C)
- FANCA (FA complementation group A)
- FBXO31 (F-box protein 31)
- FENDRR (FOXF1 adjacent non-coding developmental regulatory RNA)
- FLJ30679 (uncharacterized protein FLJ30679)
- FOXC2 (forkhead box C2)
- FOXC2-AS1 (FOXC2 antisense RNA 1)
- FOXF1 (forkhead box F1)
- FOXL1 (forkhead box L1)
- GALNS (galactosamine (N-acetyl)-6-sulfatase)
- GAS8-AS1 (GAS8 antisense RNA 1)
- GINS2 (GINS complex subunit 2)
- GSE1 (Gse1 coiled-coil protein)
- GSE1-AS1 (GSE1 antisense RNA 1)
- HSALR1 (HSP90AB1 associated lncRNA 1)
- HSDL1 (hydroxysteroid dehydrogenase like 1)
- IL17C (interleukin 17C)
- IRF8 (interferon regulatory factor 8)
- JPH3 (junctophilin 3)
- KCNG4 (potassium voltage-gated channel modifier subfamily G member 4)
- KIAA0513 (KIAA0513)
- KLHDC4 (kelch domain containing 4)
- KLHL36 (kelch like family member 36)
- LINC00304 (long independently transcribed non-coding RNA 304)
- LINC00311 (long independently transcribed non-coding RNA 311)
- LINC00917 (long independently transcribed non-coding RNA 917)
- LINC01081 (long independently transcribed non-coding RNA 1081)
- LINC01082 (long independently transcribed non-coding RNA 1082)
- LINC02132 (long independently transcribed non-coding RNA 2132)
- LINC02135 (long independently transcribed non-coding RNA 2135)
- LINC02138 (long independently transcribed non-coding RNA 2138)
- LINC02139 (long independently transcribed non-coding RNA 2139)
- LINC02166 (long independently transcribed non-coding RNA 2166)
- LINC02176 (long independently transcribed non-coding RNA 2176)
- LINC02181 (long independently transcribed non-coding RNA 2181)
- LINC02182 (long independently transcribed non-coding RNA 2182)
- LINC02188 (long independently transcribed non-coding RNA 2188)
- LINC02189 (long independently transcribed non-coding RNA 2189)
- MAP1LC3B (microtubule associated protein 1 light chain 3 beta)
- MBTPS1 (membrane bound transcription factor peptidase, site 1)
- MBTPS1-DT (MBTPS1 divergent transcript)
- MC1R (melanocortin 1 receptor)
- MEAK7 (MTOR associated protein MEAK7)
- MIR1910 (microRNA 1910)
- MIR4722 (microRNA 4722)
- MIR5093 (microRNA 5093)
- MIR5189 (microRNA 5189)
- MIR6774 (microRNA 6774)
- MIR6775 (microRNA 6775)
- MTHFSD (methenyltetrahydrofolate synthetase domain containing)
- MVD (mevalonate diphosphate decarboxylase)
- PABPN1L (PABPN1 like, cytoplasmic)
- PIEZO1 (piezo type mechanosensitive ion channel component 1 (Er blood group))
- PIEZO1-AS1 (PIEZO1 antisense RNA 1)
- PRDM7 (PR/SET domain 7)
- RN7SL381P (RNA, 7SL, cytoplasmic 381, pseudogene)
- RNA5SP433 (RNA, 5S ribosomal pseudogene 433)
- RNF166 (ring finger protein 166)
- RNU1-103P (RNA, U1 small nuclear 103, pseudogene)
- RNU6-355P (RNA, U6 small nuclear 355, pseudogene)
- RNU6-430P (RNA, U6 small nuclear 430, pseudogene)
- RPL10AP12 (ribosomal protein L10a pseudogene 12)
- RPL13 (ribosomal protein L13)
- RPL7AP63 (ribosomal protein L7a pseudogene 63)
- SLC22A31 (solute carrier family 22 member 31)
- SLC7A5 (solute carrier family 7 member 5)
- SLC7A5-AS1 (SLC7A5 antisense RNA 1)
- SNAI3 (snail family transcriptional repressor 3)
- SNAI3-AS1 (SNAI3 antisense RNA 1)
- SNORD68 (small nucleolar RNA, C/D box 68)
- SPATA2L (spermatogenesis associated 2 like)
- SPATA33 (spermatogenesis associated 33)
- SPG7 (SPG7 matrix AAA peptidase subunit, paraplegin)
- SPIRE2 (spire type actin nucleation factor 2)
- TAF1C (TATA-box binding protein associated factor, RNA polymerase I subunit C)
- TCF25 (TCF25 ribosome quality control complex subunit)
- TRAPPC2L (trafficking protein particle complex subunit 2L)
- TUBB3 (tubulin beta 3 class III)
- TUBB8P7 (tubulin beta 8 class VIII pseudogene 7)
- URAHP (urate (hydroxyiso-) hydrolase, pseudogene)
- USP10 (ubiquitin specific peptidase 10)
- VPS9D1 (VPS9 domain containing 1)
- VPS9D1-AS1 (VPS9D1 antisense RNA 1)
- WFDC1 (WAP four-disulfide core domain 1)
- ZC3H18 (zinc finger CCCH-type containing 18)
- ZCCHC14 (zinc finger CCHC-type containing 14)
- ZCCHC14-DT (ZCCHC14 divergent transcript)
- ZDHHC7 (zDHHC palmitoyltransferase 7)
- ZFPM1 (zinc finger protein, FOG family member 1)
- ZFPM1-AS1 (ZFPM1 antisense RNA 1)
- ZNF276 (zinc finger protein 276)
- ZNF469 (zinc finger protein 469)
- ZNF778 (zinc finger protein 778)
- ZNF778-DT (ZNF778 divergent transcript)
